Phenotype: Blindness
Organism: Homo sapiens
Source: Human Phenotype Ontology gene annotations
Blindness is the condition of lacking visual perception defined as a profound reduction in visual perception. On the 6m visual acuity scale, blindness is defined as less than 3/60. On the 20ft visual acuity scale, blindness is defined as less than 20/400. On the decimal visual acuity scale, blindness is defined as less than 0.05. Blindness is typically characterized by a visual field of no greater than 10 degrees in radius around central fixation.
Identifier: HP:0000618
Synonyms: Total vision loss
Parent terms: is a Reduced visual acuity
Child terms with annotated genes: Congenital blindness (8)

Genes with this phenotype in their diseases (311):
- TIMP3: Sorsby fundus dystrophy (ORPHA:59181, occasional); Sorsby fundus dystrophy (OMIM:136900)
- PRPF3: Retinitis pigmentosa (ORPHA:791, very frequent)
- ITGB3: Fetal and neonatal alloimmune thrombocytopenia (ORPHA:853, very rare)
- FKTN: muscular dystrophy-dystroglycanopathy (congenital with brain and eye anomalies), type A1 (OMIM:236670)
- IFNGR1: Behçet disease (ORPHA:117, occasional)
- GP1BA: Fetal and neonatal alloimmune thrombocytopenia (ORPHA:853, very rare)
- PPT1: neuronal ceroid lipofuscinosis 1 (OMIM:256730)
- CA4: Retinitis pigmentosa (ORPHA:791, very frequent)
- TIMMDC1: Isolated complex I deficiency (ORPHA:2609, occasional)
- IL12A-AS1: Behçet disease (ORPHA:117, occasional)
- IMPDH1: Retinitis pigmentosa (ORPHA:791, very frequent)
- TBC1D24: DOORS syndrome (OMIM:220500)
- NPHP1 (nephrocystin 1): Bardet-Biedl syndrome (ORPHA:110, frequent)
- ITGA2: Fetal and neonatal alloimmune thrombocytopenia (ORPHA:853, very rare)
- BBS2: Bardet-Biedl syndrome (ORPHA:110, frequent); Retinitis pigmentosa (ORPHA:791, very frequent)
- GNAQ: Sturge-Weber syndrome (ORPHA:3205, occasional)
- SMO: Meningioma (ORPHA:2495, very rare)
- NRL: retinitis pigmentosa 27 (OMIM:613750); Retinitis pigmentosa (ORPHA:791, very frequent)
- BBS4: Bardet-Biedl syndrome (ORPHA:110, frequent)
- BBIP1: Bardet-Biedl syndrome (ORPHA:110, frequent)
- TNFSF11: autosomal recessive osteopetrosis 2 (OMIM:259710, 1/6)
- NDUFAF1: Isolated complex I deficiency (ORPHA:2609, occasional)
- PIK3R2: megalencephaly-polymicrogyria-polydactyly-hydrocephalus syndrome 1 (OMIM:603387)
- PRCD: Retinitis pigmentosa (ORPHA:791, very frequent)
- PDE6B (phosphodiesterase 6B): Retinitis pigmentosa (ORPHA:791, very frequent)
- MT-ND2 (mitochondrially encoded NADH dehydrogenase 2): Isolated complex I deficiency (ORPHA:2609, occasional)
- ATP5F1A: Isolated ATP synthase deficiency (ORPHA:254913, occasional)
- CFAP20: Retinitis pigmentosa (ORPHA:791, very frequent)
- CC2D2A: Retinitis pigmentosa (ORPHA:791, very frequent); Joubert syndrome with oculorenal defect (ORPHA:2318, frequent)
- KLC4: early-childhood-onset neurodegeneration with retinitis pigmentosa, sensorineural hearing loss, and demyelinating peripheral neuropathy (OMIM:621129, 1/1)
- IL10: Behçet disease (ORPHA:117, occasional)
- CNGA1: Retinitis pigmentosa (ORPHA:791, very frequent)
- RP1L1: Retinitis pigmentosa (ORPHA:791, very frequent)
- PRPH2: Retinitis pigmentosa (ORPHA:791, very frequent)
- NDUFA9 (NADH:ubiquinone oxidoreductase subunit A9): Isolated complex I deficiency (ORPHA:2609, occasional)
- SDHAF1: Isolated succinate-CoQ reductase deficiency (ORPHA:3208, very rare)
- PRPF4 (pre-mRNA splicing tri-snRNP complex factor PRPF4): Retinitis pigmentosa (ORPHA:791, very frequent)
- LRP5: exudative vitreoretinopathy 4 (OMIM:601813); exudative vitreoretinopathy 1 (OMIM:133780); Retinopathy of prematurity (ORPHA:90050, occasional); 2 more
- OFD1: Retinitis pigmentosa (ORPHA:791, very frequent)
- OTX2: syndromic microphthalmia type 5 (OMIM:610125, 4/5)
- RLBP1: Retinitis pigmentosa (ORPHA:791, very frequent)
- RHO: retinitis pigmentosa 4 (OMIM:613731); Retinitis pigmentosa (ORPHA:791, very frequent)
- ATP5F1D: Isolated ATP synthase deficiency (ORPHA:254913, occasional)
- FBN1 (fibrillin 1): Weill-Marchesani syndrome 2, dominant (OMIM:608328)
- SNRNP200: Retinitis pigmentosa (ORPHA:791, very frequent)
- GNAS: McCune-Albright syndrome (OMIM:174800)
- LARGE1: muscular dystrophy-dystroglycanopathy (congenital with brain and eye anomalies), type A1 (OMIM:236670)
- SAXO6: Retinitis pigmentosa (ORPHA:791, very frequent)
- NDUFS2: Isolated complex I deficiency (ORPHA:2609, occasional)
- BAP1: Meningioma (ORPHA:2495, very rare)
- PRPS1: Lethal ataxia with deafness and optic atrophy (ORPHA:1187, very frequent)
- UBAC2: Behçet disease (ORPHA:117, occasional)
- NDUFB11: Isolated complex I deficiency (ORPHA:2609, occasional); Microphthalmia with linear skin defects syndrome (ORPHA:2556, occasional)
- PDHA1: Pyruvate dehydrogenase E1-alpha deficiency (ORPHA:79243, occasional)
- ZNF408: Retinitis pigmentosa (ORPHA:791, very frequent); Familial exudative vitreoretinopathy (ORPHA:891, occasional)
- SEMA4A: retinitis pigmentosa 35 (OMIM:610282); Retinitis pigmentosa (ORPHA:791, very frequent)
- PROS1: thrombophilia due to protein S deficiency, autosomal recessive (OMIM:614514)
- TRIM32: Bardet-Biedl syndrome (ORPHA:110, frequent)
- AHR: Retinitis pigmentosa (ORPHA:791, very frequent)
- RNU6-8: Retinitis pigmentosa (ORPHA:791, very frequent)
- MT-ND1 (mitochondrially encoded NADH dehydrogenase 1): Isolated complex I deficiency (ORPHA:2609, occasional)
- CEP290: Bardet-Biedl syndrome (ORPHA:110, frequent); Joubert syndrome with oculorenal defect (ORPHA:2318, frequent)
- NDUFAF4: Isolated complex I deficiency (ORPHA:2609, occasional)
- MED16: Guillouet-Gordon syndrome (OMIM:621220, 1/1)
- RNU6-2: Retinitis pigmentosa (ORPHA:791, very frequent)
- HPS1 (HPS1 biogenesis of lysosomal organelles complex 3 subunit 1): Hermansky-Pudlak syndrome 1 (OMIM:203300)
- NDUFB10: Isolated complex I deficiency (ORPHA:2609, occasional)
- RPE65: Leber congenital amaurosis 2 (OMIM:204100); Retinitis pigmentosa (ORPHA:791, very frequent)
- FKRP: muscular dystrophy-dystroglycanopathy (congenital with brain and eye anomalies), type A1 (OMIM:236670); Congenital muscular dystrophy with cerebellar involvement (ORPHA:370959, very rare)
- GM2A: Tay-Sachs disease AB variant (OMIM:272750)
- AGBL5: Retinitis pigmentosa (ORPHA:791, very frequent)
- HSD17B10: HSD10 disease, infantile type (ORPHA:391428, frequent)
- TMEM67: Joubert syndrome 6 (OMIM:610688)
- NDUFS4: Isolated complex I deficiency (ORPHA:2609, occasional); mitochondrial complex I deficiency, nuclear type 1 (OMIM:252010)
- RNU6-9: Retinitis pigmentosa (ORPHA:791, very frequent)
- SMARCE1: Meningioma (ORPHA:2495, very rare)
- PDE6A: Retinitis pigmentosa (ORPHA:791, very frequent)
- NDUFB3 (NADH:ubiquinone oxidoreductase subunit B3): Isolated complex I deficiency (ORPHA:2609, occasional)
- BBS5 (Bardet-Biedl syndrome 5): Bardet-Biedl syndrome (ORPHA:110, frequent)
- IFT74: Bardet-Biedl syndrome (ORPHA:110, frequent)
- GTPBP2: Jaberi-Elahi syndrome (OMIM:617988, 1/1)
- PEX6: Autosomal recessive spinocerebellar ataxia-blindness-deafness syndrome (ORPHA:95433, frequent)
- UROS: Congenital erythropoietic porphyria (ORPHA:79277, very rare)
- LAMB2: Pierson syndrome (OMIM:609049, 1/15)
- TUB: Retinitis pigmentosa (ORPHA:791, very frequent)
- PQBP1: Renpenning syndrome (OMIM:309500, 2/50)
- CLCN7: Albers-Schönberg osteopetrosis (ORPHA:53, occasional)
- BMP4: microphthalmia with brain and digit anomalies (OMIM:607932)
- STAT4: Behçet disease (ORPHA:117, occasional)
- ERCC4: XFE progeroid syndrome (OMIM:610965, 1/1)
- IMPG1: Retinitis pigmentosa (ORPHA:791, very frequent)
- NDUFS7: Isolated complex I deficiency (ORPHA:2609, occasional)
- GATA1: Congenital erythropoietic porphyria (ORPHA:79277, very rare)
- TRAF7: Meningioma (ORPHA:2495, very rare)
- CRB1: Retinitis pigmentosa (ORPHA:791, very frequent)
- SMARCB1: Meningioma (ORPHA:2495, very rare)
- PRPF8: Retinitis pigmentosa (ORPHA:791, very frequent)
- IL12A (interleukin 12A): Behçet disease (ORPHA:117, occasional)
- MTTP (microsomal triglyceride transfer protein): Abetalipoproteinemia (ORPHA:14, very rare)
- RP2 (RP2 activator of ARL3 GTPase): Retinitis pigmentosa (ORPHA:791, very frequent)
- CTNNB1: Familial exudative vitreoretinopathy (ORPHA:891, occasional)
- ROM1: Retinitis pigmentosa (ORPHA:791, very frequent)
- FAM161A: Retinitis pigmentosa (ORPHA:791, very frequent)
- POMT2: muscular dystrophy-dystroglycanopathy (congenital with brain and eye anomalies), type A1 (OMIM:236670); Congenital muscular dystrophy with cerebellar involvement (ORPHA:370959, very rare)
- MERTK: Retinitis pigmentosa (ORPHA:791, very frequent)
- NDUFA6: Isolated complex I deficiency (ORPHA:2609, occasional)
- TERT: Meningioma (ORPHA:2495, very rare)
- NEK2: Retinitis pigmentosa (ORPHA:791, very frequent)
- RBP3: Retinitis pigmentosa (ORPHA:791, very frequent)
- PRPF6: Retinitis pigmentosa (ORPHA:791, very frequent)
- CNGB1: Retinitis pigmentosa (ORPHA:791, very frequent)
- CDH3: congenital hypotrichosis with juvenile macular dystrophy (OMIM:601553); Hypotrichosis with juvenile macular degeneration (ORPHA:1573, very frequent)
- IMPG2: Retinitis pigmentosa (ORPHA:791, very frequent)
- TM2D3: neurocardiorenal malformation syndrome (OMIM:621379, 1/4)
- TMEM216 (transmembrane protein 216): Retinitis pigmentosa (ORPHA:791, very frequent); Joubert syndrome with oculorenal defect (ORPHA:2318, frequent)
- CLN3: neuronal ceroid lipofuscinosis 3 (OMIM:204200)
- GRIP1: Fraser syndrome (ORPHA:2052, very frequent)
- IDH3A (isocitrate dehydrogenase (NAD(+)) 3 catalytic subunit alpha): Retinitis pigmentosa (ORPHA:791, very frequent)
- HLA-B: Behçet disease (ORPHA:117, occasional)
- EYS: Retinitis pigmentosa (ORPHA:791, very frequent)
- IL23R: Behçet disease (ORPHA:117, occasional)
- NDUFAF3: Isolated complex I deficiency (ORPHA:2609, occasional)
- CERKL: Retinitis pigmentosa (ORPHA:791, very frequent)
- PCARE: Retinitis pigmentosa (ORPHA:791, very frequent)
- CDH23: Prolactinoma (ORPHA:2965, occasional); TSH-secreting pituitary adenoma (ORPHA:91347, occasional)
- NDE1: Hydranencephaly (ORPHA:2177, very frequent)
- ARL3: Retinitis pigmentosa (ORPHA:791, very frequent)
- FDXR: Optic atrophy-ataxia-peripheral neuropathy-global developmental delay syndrome (ORPHA:543470, occasional); multiple mitochondrial dysfunctions syndrome 9B (OMIM:620887, 3/3)
- ATPAF2: Isolated ATP synthase deficiency (ORPHA:254913, occasional)
- BBS10: Bardet-Biedl syndrome (ORPHA:110, frequent)
- HCCS: Microphthalmia with linear skin defects syndrome (ORPHA:2556, occasional)
- PLA2G6: PLA2G6-related neurodegeneration, infantile-onset (ORPHA:35069, occasional)
- FAS: Behçet disease (ORPHA:117, occasional)
- RNU6-1: Retinitis pigmentosa (ORPHA:791, very frequent)
- KIAA1549 (KIAA1549): Retinitis pigmentosa (ORPHA:791, very frequent)
- SDHA (succinate dehydrogenase complex flavoprotein subunit A): Isolated succinate-CoQ reductase deficiency (ORPHA:3208, very rare)
- FLVCR1: posterior column ataxia-retinitis pigmentosa syndrome (OMIM:609033)
- IFT43: Retinitis pigmentosa (ORPHA:791, very frequent)
- IFT140: retinitis pigmentosa 80 (OMIM:617781); Cranioectodermal dysplasia 5 (OMIM:621180, 1/1); Retinitis pigmentosa (ORPHA:791, very frequent)
- MEN1: Prolactinoma (ORPHA:2965, occasional)
- TMEM126B: Isolated complex I deficiency (ORPHA:2609, occasional)
- IDH3B: Retinitis pigmentosa (ORPHA:791, very frequent)
- TMEM237: Joubert syndrome with oculorenal defect (ORPHA:2318, frequent)
- POLG: Alpers-Huttenlocher syndrome (ORPHA:726, occasional)
- CFAP418: Bardet-Biedl syndrome (ORPHA:110, frequent); Retinitis pigmentosa (ORPHA:791, very frequent); bardet-biedl syndrome 21 (OMIM:617406)
- PRPF31: retinitis pigmentosa 11 (OMIM:600138); Retinitis pigmentosa (ORPHA:791, very frequent)
- RGR: Retinitis pigmentosa (ORPHA:791, very frequent)
- HEXA: Tay-Sachs disease (OMIM:272800)
- COX7B: Microphthalmia with linear skin defects syndrome (ORPHA:2556, occasional)
- NDP: Norrie disease (OMIM:310600); Retinopathy of prematurity (ORPHA:90050, occasional); Persistent hyperplastic primary vitreous (ORPHA:91495, occasional); 2 more
- DHDDS: Retinitis pigmentosa (ORPHA:791, very frequent)
- MFSD8 (major facilitator superfamily domain containing 8): neuronal ceroid lipofuscinosis 7 (OMIM:610951)
- OPA3: Autosomal dominant optic atrophy and cataract (ORPHA:67036, occasional)
- KLRC4: Behçet disease (ORPHA:117, occasional)
- RPGR: Retinitis pigmentosa (ORPHA:791, very frequent)
- DHX38: Retinitis pigmentosa (ORPHA:791, very frequent)
- MKKS: Bardet-Biedl syndrome (ORPHA:110, frequent)
- MT-ND3: Isolated complex I deficiency (ORPHA:2609, occasional)
- NDC1 (NDC1 transmembrane nucleoporin): neurodevelopmental disorder with achalasia, polyneuropathy, and alacrima (OMIM:621328, 1/1)
- COQ8B: Retinitis pigmentosa (ORPHA:791, very frequent)
- MTRR: methylcobalamin deficiency type cblE (OMIM:236270, occasional)
- ARL6: Bardet-Biedl syndrome (ORPHA:110, frequent); Retinitis pigmentosa (ORPHA:791, very frequent)
- NF2: Meningioma (ORPHA:2495, very rare); Full NF2-related schwannomatosis (ORPHA:637, occasional)
- LONP1: Pyruvate dehydrogenase E1-alpha deficiency (ORPHA:79243, occasional)
- NDUFB9: Isolated complex I deficiency (ORPHA:2609, occasional)
- SPATA7 (spermatogenesis associated 7): Retinitis pigmentosa (ORPHA:791, very frequent)
- KLHL7: Retinitis pigmentosa (ORPHA:791, very frequent)
- ATP1A3: cerebellar ataxia-areflexia-pes cavus-optic atrophy-sensorineural hearing loss syndrome (OMIM:601338, 2/10)
- NHEJ1: Microphthalmia/Coloboma 13 (OMIM:620968, 2/2)
- CEP19: Bardet-Biedl syndrome (ORPHA:110, frequent)
- POMK: Congenital muscular dystrophy with cerebellar involvement (ORPHA:370959, very rare)
- KIF11: Microcephaly-chorioretinopathy-lymphedema syndrome (ORPHA:2526, occasional)
- ARNT2: Webb-Dattani syndrome (OMIM:615926, 6/6)
- MTR: methylcobalamin deficiency type cblG (OMIM:250940, occasional)
- FRAS1: Fraser syndrome (ORPHA:2052, very frequent); Fraser syndrome 1 (OMIM:219000)
- AFG3L2: optic atrophy 12 (OMIM:618977, 3/3)
- NDUFV1: Isolated complex I deficiency (ORPHA:2609, occasional); mitochondrial complex I deficiency, nuclear type 4 (OMIM:618225, 1/1)
- IFT172: Bardet-Biedl syndrome (ORPHA:110, frequent); Retinitis pigmentosa (ORPHA:791, very frequent)
- RBMX: intellectual developmental disorder, X-linked, syndromic, Gustavson type (OMIM:309555); Severe X-linked intellectual disability, Gustavson type (ORPHA:3078, frequent)
- DHX37: neurodevelopmental disorder with brain anomalies and with or without vertebral or cardiac anomalies (OMIM:618731, 2/5)
- NLRP3: CINCA syndrome (ORPHA:1451, occasional)
- POMT1: muscular dystrophy-dystroglycanopathy (congenital with brain and eye anomalies), type A1 (OMIM:236670); Congenital muscular dystrophy with cerebellar involvement (ORPHA:370959, very rare)
- NDUFA1: Isolated complex I deficiency (ORPHA:2609, occasional)
- BTNL2: Sarcoidosis (ORPHA:797, occasional)
- TMEM138: Joubert syndrome with oculorenal defect (ORPHA:2318, frequent)
- WDPCP: Bardet-Biedl syndrome (ORPHA:110, frequent)
- GALC: Krabbe disease (OMIM:245200); Late-infantile/juvenile Krabbe disease (ORPHA:206443, occasional); Infantile Krabbe disease (ORPHA:206436, occasional)
- KIZ: Retinitis pigmentosa (ORPHA:791, very frequent)
- PANK2 (pantothenate kinase 2): Atypical pantothenate kinase-associated neurodegeneration (ORPHA:216873, very rare); Classic pantothenate kinase-associated neurodegeneration (ORPHA:216866, very rare)
- IFT27: Bardet-Biedl syndrome (ORPHA:110, frequent)
- TMEM231: Joubert syndrome with oculorenal defect (ORPHA:2318, frequent)
- SCAPER: Bardet-Biedl syndrome (ORPHA:110, frequent); Retinitis pigmentosa (ORPHA:791, very frequent)
- EIF2B1 (eukaryotic translation initiation factor 2B subunit alpha): leukoencephalopathy with vanishing white matter 1 (OMIM:603896, occasional)
- PROM1: Retinitis pigmentosa (ORPHA:791, very frequent)
- NDUFV2: Isolated complex I deficiency (ORPHA:2609, occasional)
- SMCHD1: Hyposmia-nasal and ocular hypoplasia-hypogonadotropic hypogonadism syndrome (ORPHA:2250, frequent)
- ATP5PO: Isolated ATP synthase deficiency (ORPHA:254913, occasional)
- ABCA4: Retinitis pigmentosa (ORPHA:791, very frequent)
- ADAMTS10: Weill-Marchesani syndrome 1 (OMIM:277600)
- BBS1 (Bardet-Biedl syndrome 1): Bardet-Biedl syndrome (ORPHA:110, frequent); Retinitis pigmentosa (ORPHA:791, very frequent)
- CEP164: nephronophthisis 15 (OMIM:614845, 2/7)
- TLR4 (toll like receptor 4): Behçet disease (ORPHA:117, occasional)
- FSCN2: Retinitis pigmentosa (ORPHA:791, very frequent)
- AIP: Prolactinoma (ORPHA:2965, occasional)
- LRAT: Retinitis pigmentosa (ORPHA:791, very frequent)
- NDUFS8: Isolated complex I deficiency (ORPHA:2609, occasional)
- NDUFAF5: Isolated complex I deficiency (ORPHA:2609, occasional)
- BBS9: Bardet-Biedl syndrome (ORPHA:110, frequent)
- HKDC1: Retinitis pigmentosa (ORPHA:791, very frequent)
- RP9: Retinitis pigmentosa (ORPHA:791, very frequent)
- MEFV: Behçet disease (ORPHA:117, occasional)
- AHI1: Retinitis pigmentosa (ORPHA:791, very frequent)
- ZNF513: Retinitis pigmentosa (ORPHA:791, very frequent)
- AIPL1 (AIP like 1 HSP90 co-chaperone): Leber congenital amaurosis 4 (OMIM:604393)
- SUFU: Meningioma (ORPHA:2495, very rare)
- PLG (plasminogen): hypoplasminogenemia (OMIM:217090)
- CD109: Fetal and neonatal alloimmune thrombocytopenia (ORPHA:853, very rare)
- GP1BB: Fetal and neonatal alloimmune thrombocytopenia (ORPHA:853, very rare)
- PIK3CA: Meningioma (ORPHA:2495, very rare)
- PGK1: Glycogen storage disease due to phosphoglycerate kinase 1 deficiency (ORPHA:713, very rare)
- KIF14: microcephaly 20, primary, autosomal recessive (OMIM:617914)
- TSPAN12: Familial exudative vitreoretinopathy (ORPHA:891, occasional)
- GUCA1B (guanylate cyclase activator 1B): Retinitis pigmentosa (ORPHA:791, very frequent)
- SLC7A14: Retinitis pigmentosa (ORPHA:791, very frequent)
- NF1 (neurofibromin 1): 17q11 microdeletion syndrome (ORPHA:97685, occasional)
- C4A: Behçet disease (ORPHA:117, occasional)
- COL2A1: Stickler syndrome type 1 (OMIM:108300)
- CLRN1: Retinitis pigmentosa (ORPHA:791, very frequent)
- MT-ATP6: Isolated ATP synthase deficiency (ORPHA:254913, occasional); NARP syndrome (OMIM:551500); NARP syndrome (ORPHA:644, frequent)
- SDCCAG8: Bardet-Biedl syndrome (ORPHA:110, frequent)
- ERAP1: Behçet disease (ORPHA:117, occasional)
- UFM1: leukodystrophy, hypomyelinating, 14 (OMIM:617899, very rare)
- ALMS1: Alstrom syndrome (OMIM:203800); Alström syndrome (ORPHA:64, very frequent)
- CREBBP (CREB binding lysine acetyltransferase): Menke-Hennekam syndrome 1 (OMIM:618332, 2/24)
- IFT88: Retinitis pigmentosa (ORPHA:791, very frequent)
- GMPPB (GDP-mannose pyrophosphorylase B): Congenital muscular dystrophy with cerebellar involvement (ORPHA:370959, very rare)
- PITX3: cataract 11 multiple types (OMIM:610623)
- BBS7: Bardet-Biedl syndrome (ORPHA:110, frequent)
- FZD4: exudative vitreoretinopathy 1 (OMIM:133780); Retinopathy of prematurity (ORPHA:90050, occasional); Persistent hyperplastic primary vitreous (ORPHA:91495, occasional); 1 more
- B3GALNT2: muscular dystrophy-dystroglycanopathy (congenital with brain and eye anomalies), type a, 11 (OMIM:615181, 1/7)
- ATOH7: Persistent hyperplastic primary vitreous (ORPHA:91495, occasional)
- PDE6G: Retinitis pigmentosa (ORPHA:791, very frequent)
- ATXN7 (ataxin 7): Spinocerebellar ataxia type 7 (ORPHA:94147, occasional)
- UROD (uroporphyrinogen decarboxylase): Hepatoerythropoietic porphyria (ORPHA:95159, very rare)
- LZTFL1: Bardet-Biedl syndrome (ORPHA:110, frequent)
- TTC8: Bardet-Biedl syndrome (ORPHA:110, frequent); Retinitis pigmentosa (ORPHA:791, very frequent)
- RP1: Retinitis pigmentosa (ORPHA:791, very frequent)
- TULP1: Retinitis pigmentosa (ORPHA:791, very frequent)
- MAK: Retinitis pigmentosa (ORPHA:791, very frequent)
- NAA10: microphthalmia, syndromic 1 (OMIM:309800)
- TCIRG1: autosomal recessive osteopetrosis 1 (OMIM:259700)
- SCLT1: Bardet-Biedl syndrome (ORPHA:110, frequent)
- SDHB: Isolated succinate-CoQ reductase deficiency (ORPHA:3208, very rare)
- CRX: cone-rod dystrophy 2 (OMIM:120970); Retinitis pigmentosa (ORPHA:791, very frequent)
- ARL2BP: Retinitis pigmentosa (ORPHA:791, very frequent)
- RDH12: Retinitis pigmentosa (ORPHA:791, very frequent)
- POMGNT1: Retinitis pigmentosa (ORPHA:791, very frequent); Congenital muscular dystrophy with cerebellar involvement (ORPHA:370959, very rare)
- MKS1: Bardet-Biedl syndrome (ORPHA:110, frequent)
- NR2E3: Retinitis pigmentosa (ORPHA:791, very frequent)
- CCR1: Behçet disease (ORPHA:117, occasional)
- MT-ATP8: Isolated ATP synthase deficiency (ORPHA:254913, occasional)
- BCOR: microphthalmia, syndromic 1 (OMIM:309800)
- ASNS: congenital microcephaly - severe encephalopathy - progressive cerebral atrophy syndrome (OMIM:615574, 1/1)
- CAPN5: CAPN5-related vitreoretinopathy (OMIM:193235, 20/20)
- NDUFS3: Isolated complex I deficiency (ORPHA:2609, occasional)
- ATP5F1E: Isolated ATP synthase deficiency (ORPHA:254913, occasional)
- SAG: Retinitis pigmentosa (ORPHA:791, very frequent)
- USH2A (usherin): Retinitis pigmentosa (ORPHA:791, very frequent)
- NDUFA11: Isolated complex I deficiency (ORPHA:2609, occasional)
- ITGA2B: Fetal and neonatal alloimmune thrombocytopenia (ORPHA:853, very rare)
- ATP5MK: Isolated ATP synthase deficiency (ORPHA:254913, occasional)
- TOPORS: Retinitis pigmentosa (ORPHA:791, very frequent)
- BBS12: Bardet-Biedl syndrome (ORPHA:110, frequent)
- GLB1: GM1 gangliosidosis type 1 (ORPHA:79255, very frequent)
- CYP4V2: Bietti crystalline dystrophy (ORPHA:41751, occasional)
- GUCY2D: Leber congenital amaurosis 1 (OMIM:204000, 2/6)
- ACTB: Developmental malformations-deafness-dystonia syndrome (ORPHA:79107, frequent)
- ARHGEF18: Retinitis pigmentosa (ORPHA:791, very frequent)
- HEXB: Sandhoff disease (OMIM:268800)
- FSD1L: Retinitis pigmentosa (ORPHA:791, very frequent)
- ZNF423 (zinc finger protein 423): Joubert syndrome with oculorenal defect (ORPHA:2318, frequent)
- RNU4-2: neurodevelopmental disorder with hypotonia, brain anomalies, distinctive facies, and absent language (OMIM:620851, 1/49); Retinitis pigmentosa (ORPHA:791, very frequent)
- CTC1: cerebroretinal microangiopathy with calcifications and cysts 1 (OMIM:612199)
- AKT1: Meningioma (ORPHA:2495, very rare)
- SCN1A: migraine, familial hemiplegic, 3 (OMIM:609634)
- ATRX: X-linked alpha-thalassemia-intellectual disability syndrome (ORPHA:847, occasional)
- NDUFS1: Isolated complex I deficiency (ORPHA:2609, occasional)
- SDHD: Isolated succinate-CoQ reductase deficiency (ORPHA:3208, very rare)
- HLA-DRB1: Sarcoidosis (ORPHA:797, occasional)
- GJB2: autosomal dominant keratitis-ichthyosis-hearing loss syndrome (OMIM:148210)
- B4GAT1 (beta-1,4-glucuronyltransferase 1): muscular dystrophy-dystroglycanopathy (congenital with brain and eye anomalies), type A13 (OMIM:615287)
- NDUFAF2: Isolated complex I deficiency (ORPHA:2609, occasional)
- ABCD1: X-linked cerebral adrenoleukodystrophy (ORPHA:139396, very rare); adrenoleukodystrophy (OMIM:300100)
- NDUFS6: Isolated complex I deficiency (ORPHA:2609, occasional)
- EIF4A2: neurodevelopmental disorder with hypotonia and speech delay, with or without seizures (OMIM:620455, 2/2)
- NDUFAF8 (NADH:ubiquinone oxidoreductase complex assembly factor 8): Isolated complex I deficiency (ORPHA:2609, occasional)
- FOXRED1: Isolated complex I deficiency (ORPHA:2609, occasional)
- PLOD1: Ehlers-Danlos syndrome, kyphoscoliotic type 1 (OMIM:225400)
- SREBF1: hereditary mucoepithelial dysplasia (OMIM:158310)
- CDHR1: Retinitis pigmentosa (ORPHA:791, very frequent)
- POGZ: White-Sutton syndrome (ORPHA:468678, very rare)
- OPA1: Behr syndrome (OMIM:210000, 1/4)
- HGSNAT: Retinitis pigmentosa (ORPHA:791, very frequent)
- BEST1: Retinitis pigmentosa (ORPHA:791, very frequent); autosomal dominant vitreoretinochoroidopathy (OMIM:193220)
- NUBPL: Isolated complex I deficiency (ORPHA:2609, occasional)
- ASPA (aspartoacylase): Canavan disease (OMIM:271900); Severe Canavan disease (ORPHA:314911, occasional)
- OAT: ornithine aminotransferase deficiency (OMIM:258870); Gyrate atrophy of choroid and retina (ORPHA:414, frequent)
- FREM2: Fraser syndrome (ORPHA:2052, very frequent)
- PDGFB: Meningioma (ORPHA:2495, very rare)
- PSAP: Infantile Krabbe disease (ORPHA:206436, occasional)
- REEP6: Retinitis pigmentosa (ORPHA:791, very frequent)

Genes in whose patients this phenotype was looked for and not seen (1):
- CTNS (cystinosin, lysosomal cystine transporter): nephropathic cystinosis (OMIM:219800, 0/23)

Further genes annotated to more specific terms (5):
SARDH XRCC4 RD3 NSMCE2 ATIC
